Disease: celiac disease
Species: Mus musculus
Database: Rat Genome Database disease ontology annotations
Description: An autoimmune disease of gastrointestinal tract that is caused by a reaction located in small intestine to gliadin, a prolamin (gluten protein) found in wheat, and similar proteins found in the crops of the tribe Triticeae. The disease is associated with HLA-DQ gene. It has symptom abdominal pain, has symptom constipation, has symptom diarrhea, has symptom nausea and vomiting, and has symptom loss of appetite.
Identifier: DOID:10608
Synonyms: celiac sprue; coeliac disease; Gluten Enteropathies; Gluten Enteropathy; Gluten-Sensitive Enteropathies; gluten-sensitive enteropathy
Parent terms: is a autoimmune disease of gastrointestinal tract; is a Malabsorption Syndromes
Evidence codes: IEP expression pattern; ISO sequence orthology

Genes annotated directly (69):
- Il15 (interleukin 15): ISO from CTD PMID:23269601
- Lcn2 (lipocalin 2): ISO from CTD PMID:30097691
- Runx3 (runt related transcription factor 3): ISO from CTD PMID:20190752
- Cd36 (CD36 molecule): ISO from CTD PMID:30097691
- Csnk2b (casein kinase 2, beta polypeptide): ISO from ClinVar PMID:25741868
- mt-Tk (tRNA lysine, mitochondrial): ISO from ClinVar PMID:12784281
- Naa10 (N(alpha)-acetyltransferase 10, NatA catalytic subunit): ISO from ClinVar PMID:25099252
- Ubd (ubiquitin D): ISO from CTD PMID:30097691
- Aire (autoimmune regulator): ISO from ClinVar PMID:25741868
- Cd80 (CD80 antigen): ISO from CTD PMID:20190752
- Tff1 (trefoil factor 1): ISO from CTD PMID:30097691
- Lrat (lecithin-retinol acyltransferase (phosphatidylcholine-retinol-O-acyltransferase)): ISO from CTD PMID:30097691
- Upb1 (ureidopropionase, beta): ISO from CTD PMID:30097691
- Zmiz1 (zinc finger, MIZ-type containing 1): ISO from CTD PMID:20190752
- Ets1 (Ets proto-oncogene 1, transcription factor): ISO from CTD PMID:20190752
- Piwil2 (piwi-like RNA-mediated gene silencing 2): ISO from CTD PMID:30097691
- Icos (inducible T cell co-stimulator): ISO from ClinVar PMID:11343122 | susceptibility, ISO PMID:19020530
- Cxcl9 (C-X-C motif chemokine ligand 9): ISO from CTD PMID:30097691
- Rac1 (Rac family small GTPase 1): ISO from ClinVar PMID:25741868
- Il21 (interleukin 21): ISO from CTD PMID:17558408 | susceptibility, ISO PMID:22077623
- Gbp5 (guanylate binding protein 5): ISO from CTD PMID:30097691
- Ace (angiotensin I converting enzyme): ISO from CTD PMID:30097691
- Mmp3 (matrix metallopeptidase 3): ISO from CTD PMID:30097691
- F2 (coagulation factor II): ISO PMID:23556408
- Pycr1 (pyrroline-5-carboxylate reductase 1): ISO from ClinVar PMID:19576563
- Tnfrsf9 (tumor necrosis factor receptor superfamily, member 9): ISO from CTD PMID:30097691
- H2-Ab1 (histocompatibility 2, class II antigen A, beta 1): ISO from CTD; ISO PMID:11426458; ISO PMID:11713456; 5 more | susceptibility, ISO from OMIM; ISO PMID:17919990
- Asah2 (N-acylsphingosine amidohydrolase 2): ISO from CTD PMID:30097691
- Tnfrsf14 (tumor necrosis factor receptor superfamily, member 14 (herpesvirus entry mediator)): ISO from CTD PMID:20190752
- Tfrc (transferrin receptor): IEP PMID:15054143
- Ifng (interferon gamma): ISO PMID:26440733; ISO from CTD PMID:30097691
- H2-Aa (histocompatibility 2, class II antigen A, alpha): ISO from CTD; ISO PMID:11426458; ISO PMID:11713456; 2 more | susceptibility, ISO from OMIM; ISO PMID:16567828; ISO PMID:17919990
- Ugt1a5 (UDP glucuronosyltransferase 1 family, polypeptide A5): ISO from CTD PMID:30097691
- Mbd5 (methyl-CpG binding domain protein 5): ISO from ClinVar PMID:25741868
- Slc6a14 (solute carrier family 6 (neurotransmitter transporter), member 14): ISO from CTD PMID:30097691
- Themis (thymocyte selection associated): ISO from CTD PMID:20190752
- Il6 (interleukin 6): ISO PMID:18692934
- Lpl (lipoprotein lipase): ISO from CTD PMID:30097691
- Apob (apolipoprotein B): ISO from CTD PMID:30097691
- Deaf1 (DEAF1, transcription factor): ISO from ClinVar PMID:25741868
- Ctla4 (cytotoxic T-lymphocyte-associated protein 4): ISO PMID:10189842; ISO from ClinVar PMID:25741868 | susceptibility, ISO PMID:19020530
- Bach2 (BTB and CNC homology, basic leucine zipper transcription factor 2): ISO from CTD PMID:20190752
- Pck1 (phosphoenolpyruvate carboxykinase 1, cytosolic): ISO from CTD PMID:30097691
- H2-Eb1 (histocompatibility 2, class II antigen E beta): ISO PMID:12404952
- Asxl3 (ASXL transcriptional regulator 3): ISO from ClinVar
- Slc2a10 (solute carrier family 2 (facilitated glucose transporter), member 10): ISO from ClinVar PMID:17935213
- Ccr4 (C-C motif chemokine receptor 4): ISO from CTD PMID:20190752
- Apoc3 (apolipoprotein C-III): ISO from CTD PMID:30097691
- Tgm2 (transglutaminase 2, C polypeptide): ISO from CTD PMID:17190764
- Abcc6 (ATP-binding cassette, sub-family C member 6): ISO from ClinVar PMID:10811882
- Cd14 (CD14 antigen): ISO PMID:18728522
- Ednrb (endothelin receptor type B): ISO from ClinVar PMID:25741868
- Fcgr4 (Fc receptor, IgG, low affinity IV): ISO from CTD PMID:30097691
- Il23r (interleukin 23 receptor): ISO PMID:19175939 | susceptibility, ISO PMID:18368064
- Myo9b (myosin IXb): ISO from ClinVar PMID:25741868
- Pon3 (paraoxonase 3): ISO PMID:17664137
- Lrba (LPS-responsive beige-like anchor): ISO from ClinVar PMID:22608502
- Pten (phosphatase and tensin homolog): ISO from ClinVar PMID:11886535
- Il10 (interleukin 10): ISO PMID:27545437
- Cxcl11 (chemokine (C-X-C motif) ligand 11): ISO from CTD PMID:30097691
- Icosl (icos ligand): ISO from CTD PMID:20190752
- Vnn1 (vanin 1): ISO from CTD PMID:30097691
- Capn8 (calpain 8): ISO from CTD PMID:30097691
- Ifi27 (interferon, alpha-inducible protein 27): ISO from CTD PMID:30097691
- Pon1 (paraoxonase 1): ISO PMID:17664137
- Mmp12 (matrix metallopeptidase 12): ISO from CTD PMID:30097691
- Soat2 (sterol O-acyltransferase 2): ISO from CTD PMID:30097691
- S100a9 (S100 calcium binding protein A9 (calgranulin B)): ISO from CTD PMID:30097691
- Cxcl10 (C-X-C motif chemokine ligand 10): ISO from CTD PMID:30097691
